Autoimmune polyglandular syndrome type 1
Homo sapiens, Enrichr library Rare Diseases AutoRIF ARCHS4 Predictions

Set type: genes associated with a disease
Resource: https://amp.pharm.mssm.edu/geneshot/

Genes (200):
ACSL1, ADAM8, ADCY7, ADGRE2, ADGRE5, ADORA2A, AKNA, AOAH, AP5B1, APBB1IP, APOBR, APOL3, APOL6, ARAP1, ARHGAP25, ARHGAP27, ARHGAP30, ARHGAP4, ARHGAP45, ARHGEF1, ARID5A, ARRB2, BCL3, BTN3A1, CCDC88B,
CCR5, CD4, CD40, CD48, CD53, CDC42SE1, CORO1A, CSF2RB, CSK, CTSS, CTSZ, CYBA, CYTH1, CYTH4, DENND1C, DHX58, DOCK2, DOCK8, DTX3L, EFHD2, EHBP1L1, EHD1, ELF4, ELL, EPSTI1,
FCGRT, FGD2, FGR, FMNL1, FURIN, GAK, GBP2, GMIP, GPR132, GPSM3, GRK2, HCK, HCLS1, HELZ2, HLA-A, HLA-B, HLA-DRB1, HLA-E, IFI35, IKZF1, IL10RA, IL4R, IL6R, IRF1, IRF5,
IRF7, IRF9, ISG20, ITGAX, JAK3, KLF13, LAPTM5, LCP1, LCP2, LGALS9, LILRB1, LILRB2, LILRB3, LITAF, LRCH4, LSP1, LYN, MAN2B1, MGAT1, MOB3A, MVP, MX1, MX2, MYD88, MYO1G,
MYO9B, NADK, NBEAL2, NCF1, NCF1B, NCF1C, NCF2, NCKAP1L, NFKB1, NFKB2, NFKBIE, NINJ1, NLRC5, NOD2, OAS1, OAS2, OGFR, OSCAR, PARP10, PARP12, PARP14, PARVG, PIK3AP1, PIK3CD, PIK3R5,
PILRA, PLCB2, PLEKHO2, PPM1M, PPP1R18, PRKCD, PSD4, PSTPIP1, PTK2B, PTPN6, PTPRC, RAC2, RAPGEF1, RASAL3, RASSF5, RELB, RHOG, RIN3, RNF19B, RNF213, RPS6KA1, RUNX3, SASH3, SBNO2, SECTM1,
SELPLG, SH3BP1, SHFL, SIGLEC1, SIGLEC9, SIPA1, SLAMF1, SLAMF7, SLC15A3, SLC43A2, SMAP2, SOCS1, SP110, SPI1, SQOR, STAT5A, STAT6, STX11, STXBP2, SUN2, SUSD6, TAP1, TCIRG1, TEP1, TFEB,
TGFB1, THEMIS2, TICAM1, TLR2, TLR8, TMC6, TMEM127, TNFAIP2, TNFAIP8, TNFRSF14, TNFRSF1B, TNFSF10, TNIP1, TRAF1, TRIM22, TRIM25, TYK2, TYMP, UNC93B1, VASP, VAV1, WAS, WIPF1, ZC3H12A, ZNFX1
